# MP:0000183 decreased circulating LDL cholesterol level

Organism: Mus musculus
Source: Enrichr library MGI Mammalian Phenotype 2017
Set type: genes associated with a phenotype

Genes (60):
Aldh2, Dusp26, Mtor, Lpl, Prkar2b, Eif4e3, Fam234b, Pcsk9, Apob, Sptbn1, Mogat2, Apoa1, Lpin1, Pon2, Mttp, Fmo5, Mta3, Ube3b, Sec24a, Prkab1, St18, Slc25a21, Sec16b, Wdr47, Mta1,
Pex3, Slc16a2, Akap9, Stard4, Esco1, Soat2, Hsd11b1, P2ry13, Tbc1d10a, Trmt10a, Pla2g12b, Snx5, Hells, Ostm1, Cyb561, Syt1, Setd1a, Actb, Fto, Wdtc1, Nsun2, Agtr2, Nr0b2, Brd7, Ghr,
Kit, Ltbp1, Optn, Hif1an, Apoe, THUMPD3-AS1, Angptl3, Nr2c2, Dbn1, Adipor2
